# oculoectodermal syndrome

Organism: Homo sapiens
Source: Alliance of Genome Resources disease annotations
Evidence codes: IAGP association of genotype and phenotype

An ectodermal dysplasia characterized by epibulbar dermoids and aplasia cutis congenita that has material basis in somatic mosaic mutation in the KRAS gene on chromosome 12p12.1.

Associated genes (1):
- KRAS (KRas proto-oncogene, GTPase): implicated, IAGP

Identifier: DOID:0111705
Synonyms: aplasia cutis congenita-epibulbar dermoids syndrome; Aplasia Cutis Congenita with Epibulbar Dermoids; oculoectodermal syndrome, somatic; OES; Toriello-Lacassie-Droste syndrome
Parent terms: is a ectodermal dysplasia; is a dermoid cyst
